# lens fiber cell differentiation (GO:0070306)

Organism: Homo sapiens
Source: miEAA, GO Annotations indirect mature

microRNAs (185):
hsa-let-7e-5p, hsa-miR-10a-3p, hsa-miR-10b-3p, hsa-miR-1180-5p, hsa-miR-1207-3p, hsa-miR-1236-3p, hsa-miR-1267, hsa-miR-1275, hsa-miR-129-5p, hsa-miR-1296-3p, hsa-miR-1303, hsa-miR-1304-3p, hsa-miR-1305, hsa-miR-1321, hsa-miR-147a, hsa-miR-150-5p, hsa-miR-1827, hsa-miR-186-3p, hsa-miR-1910-3p, hsa-miR-205-3p, hsa-miR-210-3p, hsa-miR-212-5p, hsa-miR-223-5p, hsa-miR-2276-5p, hsa-miR-2467-3p,
hsa-miR-26b-5p, hsa-miR-302c-5p, hsa-miR-30a-3p, hsa-miR-30d-3p, hsa-miR-30e-3p, hsa-miR-3131, hsa-miR-3143, hsa-miR-3151-5p, hsa-miR-3160-5p, hsa-miR-3166, hsa-miR-3190-5p, hsa-miR-335-3p, hsa-miR-339-5p, hsa-miR-342-5p, hsa-miR-3612, hsa-miR-3621, hsa-miR-3650, hsa-miR-3652, hsa-miR-3664-5p, hsa-miR-3667-3p, hsa-miR-367-5p, hsa-miR-3672, hsa-miR-3675-3p, hsa-miR-3679-3p, hsa-miR-377-5p,
hsa-miR-3911, hsa-miR-3925-3p, hsa-miR-3926, hsa-miR-3942-3p, hsa-miR-4257, hsa-miR-4271, hsa-miR-4423-5p, hsa-miR-4428, hsa-miR-4430, hsa-miR-4433a-3p, hsa-miR-4433b-3p, hsa-miR-4434, hsa-miR-4446-5p, hsa-miR-4447, hsa-miR-4455, hsa-miR-4472, hsa-miR-4481, hsa-miR-4510, hsa-miR-4514, hsa-miR-4516, hsa-miR-451b, hsa-miR-4524a-3p, hsa-miR-4525, hsa-miR-4531, hsa-miR-4533,
hsa-miR-455-3p, hsa-miR-4639-3p, hsa-miR-4640-3p, hsa-miR-4651, hsa-miR-4659a-3p, hsa-miR-4659b-3p, hsa-miR-4661-5p, hsa-miR-4662a-5p, hsa-miR-4664-5p, hsa-miR-4665-5p, hsa-miR-4684-5p, hsa-miR-4692, hsa-miR-4695-5p, hsa-miR-4723-5p, hsa-miR-4725-3p, hsa-miR-4739, hsa-miR-4745-5p, hsa-miR-4747-5p, hsa-miR-4750-3p, hsa-miR-4753-3p, hsa-miR-4756-5p, hsa-miR-4768-5p, hsa-miR-4779, hsa-miR-4797-5p, hsa-miR-4802-5p,
hsa-miR-486-3p, hsa-miR-491-5p, hsa-miR-495-3p, hsa-miR-499a-3p, hsa-miR-499b-3p, hsa-miR-5007-5p, hsa-miR-500a-3p, hsa-miR-5010-3p, hsa-miR-5010-5p, hsa-miR-5089-5p, hsa-miR-5100, hsa-miR-512-5p, hsa-miR-5196-5p, hsa-miR-548c-3p, hsa-miR-548m, hsa-miR-548s, hsa-miR-552-5p, hsa-miR-5584-3p, hsa-miR-5688, hsa-miR-5692a, hsa-miR-5698, hsa-miR-5703, hsa-miR-574-5p, hsa-miR-608, hsa-miR-6086,
hsa-miR-611, hsa-miR-6127, hsa-miR-6129, hsa-miR-6130, hsa-miR-6133, hsa-miR-618, hsa-miR-619-5p, hsa-miR-621, hsa-miR-622, hsa-miR-625-5p, hsa-miR-642a-5p, hsa-miR-644a, hsa-miR-650, hsa-miR-6501-5p, hsa-miR-6506-5p, hsa-miR-6511a-5p, hsa-miR-6514-5p, hsa-miR-6515-3p, hsa-miR-6516-5p, hsa-miR-665, hsa-miR-6734-3p, hsa-miR-6737-5p, hsa-miR-6742-5p, hsa-miR-6747-5p, hsa-miR-6748-3p,
hsa-miR-6758-5p, hsa-miR-6780b-5p, hsa-miR-6783-5p, hsa-miR-6787-3p, hsa-miR-6794-3p, hsa-miR-6796-5p, hsa-miR-6798-3p, hsa-miR-6800-3p, hsa-miR-6804-3p, hsa-miR-6809-3p, hsa-miR-6812-5p, hsa-miR-6818-5p, hsa-miR-6819-5p, hsa-miR-6823-3p, hsa-miR-6825-5p, hsa-miR-6832-3p, hsa-miR-6833-3p, hsa-miR-6840-3p, hsa-miR-6844, hsa-miR-6864-3p, hsa-miR-6867-5p, hsa-miR-6870-5p, hsa-miR-6873-5p, hsa-miR-6885-3p, hsa-miR-6892-3p,
hsa-miR-7-1-3p, hsa-miR-7-2-3p, hsa-miR-7106-5p, hsa-miR-7111-5p, hsa-miR-7114-3p, hsa-miR-744-3p, hsa-miR-765, hsa-miR-766-3p, hsa-miR-8055, hsa-miR-8083
